Organism: Homo sapiens
Source: ChEA3 tissue library, other lower GI
Content: genes co-expressed with the factor in samples of this tissue

Co-expressed genes (300):
RP11-749H20.3 TECRL TEX35 DELEC1 RP11-201O14.1 TPH2 TRAPPC3L CLN5 TAS2R64P CPLANE1 CCDC169 ZDHHC15 AC000367.1 ASB4 ZNF280D GGNBP1 TPRXL CYP46A1 ZNF480 LINC02898 TMC2 PGBD2 PCM1 KCNV1 RAD51B
RP11-536C10.3 RP11-453N18.1 LECT2 UGGT2 RP11-484L7.2 ZNF37A TAS2R30 ZPBP2 SPATA6L LHFPL5 CFAP69 TAS2R15P IQCF3 HTRA4 SHPRH OR11A1 AP002962.1 DDHD1 MTAP SRD5A1 PRDM5 WFDC11 RPS4XP5 GPR137C AL023806.1
PUS7L DYNC2H1 HACE1 AC008072.1 USP37 ZNF254 KIAA0825 FBXO15 ZNF638 ZNF782 ZC3H11D TIGD1 B3GAT1 DYNAP ZNF678 SHOC1 TET2 ADAM32 GCSAML ZNF451 CPN2 RP11-631M21.7 BRWD1 RGR TRPS1
AC073052.1 RP11-157K17.5 CYB5R4 NUDT13 AL596220.1 RP11-393I2.2 AP000866.1 ZNF493 FCRL5 ZBTB37 GADL1 PTPN4 ZMYM2 ZNF292 ICE2 CTD-2554C21.2 ZNF43 SERPINA10 INTU FAM185BP POLHP1 B4GALNT2 CAPS2 UNC80 ZNF670-ZNF695
IGFL4 ATM XRCC2 CFL1P1 TRDMT1 NDUFAF4P4 PLEKHA5 AC002400.1 AC092881.1 MGA RNF138P1 FGF13 DNAH14 MYO9A RIF1 ZNF594 POU5F2 PSMD10P1 MON2 PIAS2 RP1-224A6.8 PPIP5K2 CHRNA2 RP11-75A9.3 ZNF81
PIK3C3 BNIP3P40 NOPCHAP1 MMS22L EIF4E WHAMMP2 RP11-274J7.3 RP1-37M3.8 STK3 RP11-342L8.2 RP11-1264N5.1 NXNL2 ZNF37BP RP3-415N12.1 CDH12P2 ZNF235 RP11-22B10.3 BNIP3P10 AL138479.3 EFCAB13 RUFY3 TRIM33 PHF20L1 ZNF484 TAS2R31
RICTOR AC006994.1 TOGARAM1 RALGAPA1 ZNF621 ZNF519 TEX9 EFHC1 BPTF SCAF11 N4BP2L2 RP11-406H23.5 FZD3 TAS2R14 TSBP1 RANBP2 SMAD2 RP11-52I18.1 ANGEL2 OSTCP8 PTBP2 CHRM5 ALG10B ACSM6 TRIM13
EFCAB6 POTEC RP11-797J4.1 FNTA HSPE1P13 AC024560.3 RSPRY1 RP11-351O1.4 ERCC6 PHC3 ZNF780A FANCM MLH3 ZNF709 RP11-39E3.5 ATAD2B ATF7IP NECTIN4-AS1 ZNF562 MATR3 RP11-455G16.1 RUFY2 FBXL4 DDX18P5 PATL2
ARHGAP28 ZNF333 SPICE1 TSEN15P2 PTPN20 ATRX ZBTB20 RP11-203I2.2 NCBP1 RPL31P58 PCNX4 TAS2R19 RP11-274B21.1 RAB11FIP1P1 USP34 ZNF84 ZNF441 PHIP ZNF121 SNRPGP18 TAS2R50 SLFN12L CLOCK KRR1P1 RO60
RNASEL RP11-95J11.1 ZNF644 AKR1B15 HOOK3 ZNF429 TRIP11 ATR ZNF559 ARIH1 APLF RP1-315G1.1 ERCC6L2 ZNF841 ERVW-1 MCM9 PPM1D S100PBP KANSL1L LRP6 ZNF207 ZNF93 SCAND3P1 MBD5 TAS2R18P
KLHL7 LCLAT1 ZNF736 CTD-2540L5.9 BAZ2B FER MRPS30 RP11-95I19.2 RP11-474L11.5 RP1-130L23.1 RP11-3K24.3 HSPA8P4 ZNF510 HECTD1 NAA25 NKTR RPL7L1P10 PREX2 PFN1P2 RP11-72B4.2 HNRNPR SMG1 KYNU SOX5 TRIM4
NSD3 ZNF667 ARID2 LINS1 THADA AC019070.1 RC3H1 BEND6 ZNF141 KATNBL1 ZSCAN30 SPATA6 USP45 DDX18P1 RTTN RP11-277I20.2 RP11-317B17.4 HERC4 RP11-539G18.1 INVS TAS2R3 RP11-568G11.4 CHD1 MKLN1 AC023271.1

Transcription factor: ZNF233 (zinc finger protein 233)
